GO term: animal organ regeneration
Species: Homo sapiens
Database: Gene Ontology annotations
Description: The regrowth of a lost or destroyed animal organ.
Identifier: GO:0031100
Parent terms: is a regeneration; is a animal organ development
Child terms with annotated genes: liver regeneration (26)
Aspect: biological process
Evidence codes: IEA electronic annotation

Genes annotated directly: involved in, IEA (21):
ANGPT2, ATIC, BAAT, BAK1, CAD, CCNA2, CCND1, CXCL12, F7, GAS6, GATA1, GSTP1, IGF2R, LPIN1, NOTCH1, NR0B2, PDX1, PTPRU, TGFB1, TGFBR3, TOP1

Further genes annotated to more specific terms (25):
- AURKA (aurora kinase A)
- CA3 (carbonic anhydrase 3)
- CEBPB (CCAAT enhancer binding protein beta)
- CLDN1 (claudin 1)
- CPT1A (carnitine palmitoyltransferase 1A)
- CSNK2A2 (casein kinase 2 alpha 2)
- FLT3 (fms related receptor tyrosine kinase 3)
- GLI1 (GLI family zinc finger 1)
- GUCD1 (guanylyl cyclase domain containing 1)
- IHH (Indian hedgehog signaling molecule)
- IL10 (interleukin 10)
- IL6 (interleukin 6)
- PCNA (proliferating cell nuclear antigen)
- PNPT1 (polyribonucleotide nucleotidyltransferase 1)
- PRMT5 (protein arginine methyltransferase 5)
- PTCH1 (patched 1)
- RAP1A (RAP1A, member of RAS oncogene family)
- SERPINA10 (serpin family A member 10)
- SLC22A4 (solute carrier family 22 member 4)
- SLC7A5 (solute carrier family 7 member 5)
- SRSF5 (serine and arginine rich splicing factor 5)
- TAT (tyrosine aminotransferase)
- TNF (tumor necrosis factor)
- UCP2 (uncoupling protein 2)
- VTN (vitronectin)
